GO term: mycophenolic acid acyl-glucuronide esterase activity
Species: Rattus norvegicus
Database: Gene Ontology annotations
Description: Catalysis of the reaction: mycophenolic acid O-acyl-glucuronide(1-) + H2O = mycophenolate + H+ + D-glucopyranuronate.
Identifier: GO:0102390
Parent terms: is a carboxylic ester hydrolase activity
Aspect: molecular function
Evidence codes: IEA electronic annotation; ISO sequence orthology; ISS sequence or structural similarity

Genes annotated directly (1):
- Abhd10 (abhydrolase domain containing 10, depalmitoylase): enables, IEA; ISS; ISO
